# abnormal cerebellar lobule formation

Organism: Mus musculus
Source: Mouse Genome Informatics, Mammalian Phenotype annotations of single-gene genotypes

anomaly in the formation of the lobes of the cerebellum

Genes whose perturbation gives this phenotype (11):
- B4galt2 (UDP-Gal:betaGlcNAc beta 1,4- galactosyltransferase, polypeptide 2): B4galt2<tm1Masn>/B4galt2<tm1Masn> PMID:19265195
- Kcnj6 (potassium inwardly-rectifying channel, subfamily J, member 6): Kcnj6<wv>/Kcnj6<wv> PMID:11596045
- Ctnna2 (catenin alpha 2): Ctnna2<cdf>/Ctnna2<cdf> PMID:11413545
- mea (meander tail): mea/mea PMID:2349228
- Mid1 (midline 1): Mid1<tm1Mero>/Y PMID:20181585
- Skor2 (SKI family transcriptional corepressor 2): Skor2<Tn(sb-Tyr)1799B.CA7Ove>/Skor2<Tn(sb-Tyr)1799B.CA7Ove> PMID:21937600
- Neurod4 (neurogenic differentiation 4): Neurod4<tm1Kag>/Neurod4<tm1Kag> PMID:11032813
- Fign (fidgetin): Fign<fi>/Fign<fi>
- Pax5 (paired box 5): Pax5<tm1Mbu>/Pax5<+> PMID:8790871
- Unc5c (unc-5 netrin receptor C): Unc5c<rcm>/Unc5c<rcm> PMID:9126743; Unc5c<rcmTg(Ucp)1.23Kz>/Unc5c<rcmTg(Ucp)1.23Kz> PMID:9126743
- En1 (engrailed 1): En1<tm1(Otx2)Wrst>/En1<+> PMID:10490025; En1<tm5(en)Alj>/En1<tm5(en)Alj> PMID:9778510; En1<tm1Alj>/En1<tm1Alj> PMID:12832534

Identifier: MP:0006097
Parent terms: is a abnormal cerebellar foliation
